Organism: Rattus norvegicus
Source: miEAA, miRBase Seed family mature

microRNAs (2):
rno-miR-362-5p, rno-miR-500-5p

microRNA set: AUCCUUG
